Organism: Mus musculus
Source: miEAA, miRBase Seed family mature

microRNAs (1):
- mmu-miR-341-3p

microRNA set: CGGUCGA
